Relations of Homo sapiens PPP4R3A in curated interaction databases, through Pathway Commons

PPP4R3A interacts with ACACA (BioGRID) [PMID 22863883]; ACAT2 (BioGRID) [PMID 26344197]; ACBD3 (BioGRID) [PMID 35831314]; ACTR1A (BioGRID) [PMID 35831314]; ADCYAP1 (IntAct/BioGRID) [PMID 28514442, 33961781]; AKAP12 (BioGRID) [PMID 35831314]; ALKBH3 (IntAct/BioGRID) [PMID 26186194, 28514442, 33961781]; AMPD2 (BioGRID) [PMID 22863883]; APEX1 (BioGRID) [PMID 28986522]; ARCN1 (BioGRID) [PMID 22863883]; BRCC3 (BioGRID) [PMID 22863883]; BRD4 (BioGRID) [PMID 32416067]; BUB1B (IntAct/BioGRID) [PMID 26496610]; C9orf78 (BioGRID) [PMID 35241646]; CACTIN (IntAct/BioGRID) [PMID 26496610]; CAPRIN1 (BioGRID) [PMID 35831314]; CASK (IntAct/BioGRID) [PMID 21988832]; CAST (BioGRID) [PMID 22863883]; CCAR2 (BioGRID) [PMID 26344197]; CCDC120 (IntAct/BioGRID) [PMID 28514442, 33961781]; CCDC6 (IntAct/BioGRID) [PMID 28514442, 33961781]; CDC25A (BioGRID) [PMID 28675297]; CDK1 (BioGRID) [PMID 23966160]; CDK8 (IntAct/BioGRID) [PMID 29568061]; CHD4 (BioGRID) [PMID 35831314].
PPP4R3A interacts with CLK1 (IntAct/BioGRID) [PMID 26496610]; COBLL1 (IntAct/BioGRID) [PMID 26496610]; COG4 (IntAct/BioGRID) [PMID 26496610]; COMTD1 (BioGRID) [PMID 33961781]; COPB2 (BioGRID) [PMID 35831314]; CPSF2 (BioGRID) [PMID 35831314]; CPSF6 (BioGRID) [PMID 26344197]; CRAMP1 (IntAct/BioGRID) [PMID 28514442, 33961781]; CT45A5 (BioGRID) [PMID 33961781]; CUL3 (BioGRID) [PMID 35563538]; DACT2 (BioGRID) [PMID 33961781]; DCTN1 (BioGRID) [PMID 35831314]; DCTN2 (BioGRID) [PMID 35831314]; DCTN5 (BioGRID) [PMID 35831314]; DDA1 (BioGRID) [PMID 37689310]; DDB2 (BioGRID) [PMID 22863883]; DDX23 (BioGRID) [PMID 35831314]; DEK (BioGRID) [PMID 35831314]; DHX38 (IntAct/BioGRID) [PMID 26496610, 33961781]; DNAJA1 (BioGRID) [PMID 35831314]; DNAJC8 (BioGRID) [PMID 35271311]; DOCK5 (IntAct/BioGRID) [PMID 26496610]; EHD2 (BioGRID) [PMID 33961781]; EHMT1 (BioGRID) [PMID 26344197]; EHMT2 (BioGRID) [PMID 26344197].
PPP4R3A interacts with FAM120AOS (BioGRID) [PMID 33961781]; FAM133A (BioGRID) [PMID 33961781]; FBXO28 (IntAct/BioGRID) [PMID 26496610]; FKBP1A (BioGRID) [PMID 26344197]; FLII (BioGRID) [PMID 35831314]; G3BP1 (BioGRID) [PMID 35831314]; GAPDH (BioGRID) [PMID 26344197]; GATAD2A (BioGRID) [PMID 35831314]; GDA (BioGRID) [PMID 33961781]; GRK6 (BioGRID) [PMID 33961781]; H1-1 (IntAct/BioGRID) [PMID 30021884]; H1-2 (IntAct/BioGRID) [PMID 30021884]; H1-5 (IntAct/BioGRID) [PMID 30021884]; H3-4 (IntAct/BioGRID) [PMID 30021884]; HDAC1 (BioGRID) [PMID 21423269]; HNF4A (BIND) [PMID 14988562]; HNRNPR (BioGRID) [PMID 22863883]; HUWE1 (BioGRID) [PMID 25147182]; IGBP1 (BioGRID) [PMID 22939629]; ITSN2 (IntAct/BioGRID) [PMID 26496610]; KNSTRN (IntAct/BioGRID) [PMID 26496610]; KPNA2 (BioGRID) [PMID 35831314]; LRCH3 (IntAct/BioGRID) [PMID 26496610]; LRRK2 (IntAct) [PMID 24947832]; LRRTM4 (BioGRID) [PMID 33961781].
PPP4R3A interacts with MAPK14 (IntAct/BioGRID) [PMID 20936779]; MARCKSL1 (IntAct/BioGRID) [PMID 28514442, 33961781]; MCM2 (IntAct/BioGRID) [PMID 27173435, 35831314]; MCM4 (IntAct/BioGRID) [PMID 27173435]; MCM7 (BioGRID) [PMID 35831314]; MED1 (IntAct/BioGRID) [PMID 26496610]; MRPL42 (BioGRID) [PMID 33961781]; MSH6 (BioGRID) [PMID 35831314]; MTA2 (BioGRID) [PMID 22863883, 35831314]; MTOR (BioGRID) [PMID 35831314]; MYH10 (BioGRID) [PMID 35831314]; NAA40 (BioGRID) [PMID 33916271]; NECTIN3 (IntAct/BioGRID) [PMID 26496610]; NELL1 (IntAct) [PMID 21723284]; NSFL1C (IntAct/BioGRID) [PMID 26496610]; NTRK1 (BioGRID) [PMID 25921289]; NUCKS1 (BioGRID) [PMID 35831314]; OBSL1 (BioGRID) [PMID 31343991]; OCIAD1 (BioGRID) [PMID 33961781]; OSBP (BioGRID) [PMID 35271311]; PCNA (IntAct) [PMID 26030842]; PEA15 (BioGRID) [PMID 24710276]; PLA2G2E (BioGRID) [PMID 33961781]; PLEKHA4 (BioGRID) [PMID 31091453]; PMPCB (IntAct/BioGRID) [PMID 26186194, 28514442, 33961781].
PPP4R3A interacts with POLR2A (BioGRID) [PMID 22939629, 26344197]; PPME1 (IntAct/BioGRID) [PMID 28514442, 33961781]; PPP1R21 (BioGRID) [PMID 33961781]; PPP2CB (BioGRID) [PMID 35831314]; PPP4C (IntAct/BioGRID) [PMID 16085932, 17353931, 18614045, 18715871, 19156129, 20876121 and 6 more]; PPP4R2 (IntAct/BioGRID) [PMID 16085932, 18614045, 22863883, 26344197, 26496610, 28330616 and 3 more]; PPP4R3B (IntAct/BioGRID) [PMID 28514442, 33961781]; PRPF40A (BioGRID) [PMID 35831314]; PSMA2 (BioGRID) [PMID 22863883]; PSMB1 (BioGRID) [PMID 22863883]; PSMC6 (BioGRID) [PMID 35831314]; PTPA (IntAct/BioGRID) [PMID 28514442, 33961781]; PTPRA (IntAct/BioGRID) [PMID 26496610]; RAB3GAP2 (BioGRID) [PMID 35831314]; RABL6 (BioGRID) [PMID 35831314]; RAF1 (IntAct) [PMID 37045861]; RBBP7 (BioGRID) [PMID 35831314]; RBM25 (BioGRID) [PMID 35831314]; RCOR1 (BioGRID) [PMID 35831314]; RHPN1 (IntAct/BioGRID) [PMID 28514442, 33961781]; RIGI (BioGRID) [PMID 32513696]; RNF113A (BioGRID) [PMID 35819319]; RNGTT (IntAct/BioGRID) [PMID 27432908, 27880917, 28675297]; RNH1 (BioGRID) [PMID 35831314]; RPL18A (BioGRID) [PMID 33961781].
PPP4R3A interacts with RRP8 (BioGRID) [PMID 33961781]; SCAF4 (IntAct/BioGRID) [PMID 26496610]; SF3A1 (BioGRID) [PMID 22863883]; SF3B1 (BioGRID) [PMID 35271311]; SF3B2 (BioGRID) [PMID 35271311, 35831314]; SF3B3 (BioGRID) [PMID 35271311]; SF3B4 (BioGRID) [PMID 35271311]; SF3B5 (BioGRID) [PMID 35271311]; SF3B6 (BioGRID) [PMID 35271311]; SIGLEC12 (BioGRID) [PMID 33961781]; SIRT1 (IntAct/BioGRID) [PMID 26496610]; SIRT6 (BioGRID) [PMID 34244565]; SLC4A1AP (IntAct/BioGRID) [PMID 26496610]; SMARCC2 (BioGRID) [PMID 35831314]; SMC2 (BioGRID) [PMID 35831314]; SNCA (BioGRID) [PMID 36634849]; SNRNP27 (IntAct/BioGRID) [PMID 28514442, 33961781]; SNRPA1 (BioGRID) [PMID 33961781]; SNRPB (BioGRID) [PMID 35271311]; SNRPB2 (BioGRID) [PMID 35271311]; SNRPD2 (BioGRID) [PMID 35271311]; SNRPF (BioGRID) [PMID 35271311]; SNX12 (BioGRID) [PMID 26344197]; SNX27 (BioGRID) [PMID 34315543]; SNX3 (BioGRID) [PMID 26344197].
PPP4R3A interacts with SPAG9 (IntAct/BioGRID) [PMID 27173435]; SRRT (BioGRID) [PMID 35831314]; SRSF1 (BioGRID) [PMID 35831314]; STIP1 (BioGRID) [PMID 33239621]; SUB1 (BioGRID) [PMID 35831314]; SUPT5H (BioGRID) [PMID 35271311]; SYK (IntAct/BioGRID) [PMID 32707033]; TAFA3 (IntAct/BioGRID) [PMID 28514442, 33961781]; TELO2 (BioGRID) [PMID 22863883]; TIPARP (BioGRID) [PMID 35439318]; TLK2 (IntAct) [PMID 33323470]; TMEM69 (BioGRID) [PMID 33961781]; TRIM67 (BioGRID) [PMID 36215168]; TSSC4 (IntAct/BioGRID) [PMID 26186194, 28514442]; TUBA3C (BioGRID) [PMID 33961781]; UBE2M (BioGRID) [PMID 28581483]; UBE4A (BioGRID) [PMID 35831314]; UBXN10 (BioGRID) [PMID 26389662]; USP10 (IntAct/BioGRID) [PMID 28514442, 33961781]; USP15 (IntAct/BioGRID) [PMID 27173435, 35831314]; WDHD1 (BioGRID) [PMID 35831314]; XAB2 (IntAct/BioGRID) [PMID 26496610, 35831314]; XRCC6 (BioGRID) [PMID 30585729]; ZNF785 (IntAct/BioGRID) [PMID 28514442, 33961781].
PPP4R3A is in a complex with PPP4C (IntAct) [PMID 14681455]; PPP4R2 (IntAct) [PMID 14681455].